GO term: positive regulation of xenobiotic detoxification by transmembrane export across the plasma membrane
Species: Mus musculus
Database: Gene Ontology annotations
Description: Any process that activates or increases the frequency, rate or extent of xenobiotic transmembrane export. A xenobiotic is a compound foreign to the organism exposed to it. It may be synthesized by another organism (like ampicilin) or it can be a synthetic chemical.
Identifier: GO:1905701
Parent terms: is a positive regulation of transmembrane transport; is a positive regulation of response to stimulus; is a regulation of xenobiotic detoxification by transmembrane export across the plasma membrane
Regulates: positively regulates xenobiotic detoxification by transmembrane export across the plasma membrane
Aspect: biological process
Evidence codes: ISO sequence orthology; ISS sequence or structural similarity

Genes annotated directly (1):
- Pim1 (Pim1, proto-oncogene, serine/threonine kinase): involved in, ISS; ISO
